RNA polymerase III type 2 promoter sequence-specific DNA binding
Gallus gallus, Gene Ontology annotations

Binding to a sequence of DNA that is a part of a type 2 promoter that controls transcription by RNA polymerase III. Type 2 promoters consist of an A box and a B box downstream of the transcription start site within the sequence within the sequence of the mature RNA. Type 2 promoters are found in many tRNA genes as well as in other small RNAs.

Identifier: GO:0001003
Parent terms: is a RNA polymerase III cis-regulatory region sequence-specific DNA binding
Aspect: molecular function
Evidence codes: IEA electronic annotation

Genes annotated directly (2):
- MAF1 (MAF1 homolog, negative regulator of RNA polymerase III): enables, IEA
- MTOR (mechanistic target of rapamycin): enables, IEA
